GOMF_PHOSPHATIDYLCHOLINE_TRANSFER_ACTIVITY
Mus musculus, MSigDB 2026.2.Mm, GO molecular function

phosphatidylcholine transfer activity

Exact source: GO:0120019

Members (8):
Abca3, Mttp, Pitpna, Pitpnb, Pltp, Scp2, Stard7, Tmem63b
